# CYP2F1

Organism: Homo sapiens
Source: miEAA, miRTarBase mature

microRNAs (2):
hsa-miR-26b-5p, hsa-miR-335-5p
